EFO-27
Homo sapiens, Harmonizome dataset Klijn et al., Nat. Biotechnol., 2015 Cell Line Gene Expression Profiles

Human ovary adenocarcinoma cell line; established from the solid omental metastasis of a mucinous papillary adenocarcinoma of the ovary of a 36-year-old woman in 1979. (BRENDA Tissue and Enzyme Source Ontology, BTO_0002033)

Set type: cell line
Association: gene-cell line associations by differential expression of gene across cell lines
Measurement: gene expression by RNA-seq

High expression (339):
MMP19, KDM1A, LDHA, HSDL2, TNFSF9, KNSTRN, PROSER2, MKRN2, EFNB3, PTPRF, CEP78, NSFL1C, BMAL1, TRIM32, PPP6C, SACK1D, UBQLN1, CDKN3, PSMD5, SNTA1, RABL6, PIERCE1, MCU, GAPVD1, FOS,
SLC22A5, SET, ANKS6, BNIP3, RBBP9, GDE1, SPIN1, TEX10, ZNF326, RNF8, NAA10, ECPAS, LAMA3, ADAM19, EGFL7, DNAJC25, LOC100132240, CIMIP2A, HLA-F-AS1, POMGNT2, KITLG, M1AP, TMLHE, TBC1D20, RAD23B,
CTH, INAFM2, DNASE1L1, INVS, RNF20, MEIOC, NDRG3, EXOSC2, PEMT, AMIGO1, ADAP2, RBM18, EZR, ERI1, PRXL2C, DPYSL2, NDUFA8, COQ2, KCTD11, IFFO2, IFT52, PSMB7, GYS1, ADORA2B, DISP2,
KPNA3, YWHAB, LOC100129034, EPB41L2, DTD1, ITCH, NCBP1, AGPAT2, SOCS6, NID2, PRPF4, CDCA2, RBM7, EGR1, ZNF271P, GLO1, UBE2V1, MED27, UBE2Q2, TSC22D2, NUTF2, LAMC2, TMEM245, ERAP2, SIRPB2,
SPA17, NFE2L3, SWI5, IVD, MRRF, ZFYVE9, INSIG2, ARMH3, DIP2B, UBE2E3, DYNLT1, ADAM10, ZNF618, PSMA1, GREB1L, MPP2, DLX4, SFMBT1, ELFN2, MRPL19, AP3S2, SMC2, DAPK1, PSMB1, CTSV,
PLK2, CASK, GPRC5A, CRY1, BICD2, DENND1A, NEURL1, CSE1L, EML5, TMEM52, TUBD1, TMEM266, GLE1, GALNS, ARHGAP29, FDXACB1, PSMB2, TWSG1, SLC16A13, PGM1, TMEM74B, FBXW2, SUCLA2, CAMK2N1, SYTL3,
NMNAT1, SLC4A7, NANP, SKA2, ADAMTS7, BNIP3L, ARHGEF3, FAM162A, PIAS2, GOLM1, GNG10, SEPTIN4, SETX, B4GALT5, PNMA2, TPX2, TMEM139, NCOA7, B4GALT4, C9orf85, ALOXE3, PLAC8, LRRC8E, TOB2P1, SRGAP1,
DNAJC25-GNG10, ZNF133, TXN, CKS2, LDHC, CEP55, ZMYND10, ARPIN-AP3S2, STX17, OSR2, PTPN4, AK4, CSPG5, ITGB1, SULF2, SPOCK1, GTF3C4, LMO4, TNFRSF21, PHLDB2, ANO7, PSMD14, RBFOX2, PEDS1-UBE2V1, PROSER2-AS1,
ST6GALNAC6, ADA, CTNNAL1, ABHD17B, PODXL, CHML, CACNA2D2, MPRIP, HEATR3, PGBD3, POU5F1, PGK1, HMOX1, CCNB2, DIPK1B, ELOVL1, HEBP1, PTGES3, FAM86JP, CDC27, IFT25, ZNF488, NBPF3, DOLK, FKBP1A,
YWHAH-AS1, ALDOC, AK8, TMEM141, MPI, NR2F2, KCTD14, C3, ZNF114, ATG9A, KRT7, ISCA1, MSANTD3, TLL2, SPTLC1, MIR497HG, PCYOX1, ZNF774, PPME1, BAHD1, P4HA2, PDS5B, RAB14, MAPKAP1, COQ3,
NAB1, IARS1, MT1X, LRRC42, ACAA2, RABEPK, KMO, PAX8, VANGL1, MRPS10, CAV1, CYB5D1, ARRDC3, ORC2, TUBA1C, ATRN, TENT4B, SLC7A7, TSLIG3B, ARK2N, ANXA2, TMEM14A, SLC2A6, SGO2, CCNB1,
L1CAM, TNFRSF18, ANXA3, IDE, KNDC1, RBL1, CAV2, CHURC1, SNX3, GSS, NEDD4, DOLPP1, NUP188, TXNL1, SEC61A2, PSMA4, YBX2, TPGS2, WRAP53, STRBP, CRLF3, KAT14, CFDP1, LRRC8D, C1orf116,
ADISSP, OLA1, INPP5A, APOBEC3F, EPOP, CDIPTOSP, PCDH1, SEMA7A, QSER1, SEMA4F, LOC100128130, WNT10B, GTF2E2, LMAN2L, P4HA1, TPI1, MARCHF5, TSPAN14, ASCC1, SEPTIN3, NET1, YWHAQ, CPM, HERC4, SSH2,
CDK8, CCDC87, UACA, NMT1, FXN, CIB1, DARS2, ZNF510, NF2, EPB41L1, MAPRE1, DYNLL1, GRAMD2B, RNASEK-C17orf49

Low expression (762):
WDR97, LRRC41, NSUN5P1, UQCRH, SNORA24, UBA2, GBA2, MCTS2, CACNB2, DYNLT3, ESR2, SLC48A1, EML6, LOC100508329, SNORD99, ZSWIM8-AS1, SMG1P1, MAU2, NT5C, TNRC18, NSUN5P2, IQUB, RNF31, LRRC69, MTLN,
ZSWIM8, SDHA, SNORD14E, RPLP0P2, SNRPGP15, PHKG1, AMY2B, ATP2B1-AS1, SNORD38B, MARF1, LOC100506124, E4F1, PRPF6, ZNF575, BTG3, SNORD78, MIR4639, SNORA63, LOC100131564, SNORA4, TBL1X, NNAT, LOC100129484, LTN1, SNHG12,
IL20RB, MLLT3, SLC7A5P2, SPDYE1, NFX1, ARID5B, DCAF12, TMEM101, PDE5A, ATG9B, LOC100505870, ACTL10, ZNF226, ERCC3, MTMR9LP, LOC729737, NPIPB5, MIR1248, SYVN1, N4BP2, LINC-PINT, DRD4, SNORD97, SNORD14D, MIR937,
SNORA81, SCRIB, INSRR, SNORD22, SNORA61, MIR570HG, MIR4746, COL9A2, SNORA20, CTAGE7P, SNORD77, STPG4, ARR3, TEN1-CDK3, CCDC62, LOC100506235, SNORD50A, NUDT17, LTC4S, SNORD28, MIR1914, SEMA6A, SNORD87, SNORD29, TTYH1,
PPP1R27, KHDC4, LOC100507306, LOC100129917, LINC01126, POLN, PYCR2, RECQL5, LOC100288069, MIR4775, SCARNA15, SYCE1L, PDCL3P4, NFIB, SATB2, ZNF524, RNPC3, NR4A3, RAPGEF3, TEPSIN, SNORD1C, EOLA1-DT, TMEM240, GPD2, SPATA6L,
IZUMO4, INPPL1, MIR3934, TEKT4P2, FLRT1, EBLN3P, RPS10P7, SNORD59A, CDK10, PRR22, TEN1, MBD4, CCDC162P, SNORA5C, FAHD2A, MYLIP, ZBTB5, LRRC34, UBALD2, BRD10, HSD17B8, KMT2B, ZNF787, C1orf54, GGT1,
MAPK8IP3, LINC00174, MAN2C1, LINC01816, WDR74, SAP25, SNORD35B, SHARPIN, C1orf35, PLK3, STAB2, BBC3, CFP, AHSA2P, C14orf93, TUBGCP6, NRIP2, MRPL53, ZNF707, LENG8, CCDC57, ZNF224, CLEC2D, RGL2, AGA,
TZMP1, RNASEH2C, CATSPERD, HYI, NAGLU, PKD1P1, BMERB1, CRABP2, MIR4658, SMG7-AS1, SUPT7L, LINC00265, GALR2, PMS2P9, PJVK, ZNF513, HCN3, TRAPPC14, ZNF408, KIF26B, MST1P2, MIR877, SLC16A8, RNF44, FAM193A,
MIR4707, NPIPA2, SNORD31, TRIM11, DENND4B, PNKP, TRPS1, SNORA16A, DTX2P1-UPK3BP1-PMS2P11, LOC100128908, LOC100379224, UNC50, AP5Z1, SFI1, TAF2, ISCU, DUS3L, CCNL1, FBXW4P1, EPN1, TESK1, MIR1229, LOC220729, CAPN10, FAM193B,
MID1IP1, TMEM44-AS1, RHBDL1, SNORD84, YJEFN3, SNORD37, CSAD, GNPTG, RNU2-2, ABCF1, NFKBIL1, CELF6, TBC1D4, ZBTB14, AGAP5, PABPC1L, TTC31, MIR4517, SNORD30, ZNF34, SNORA70, GLUL, CHKB, MIRLET7D, LOC100287049,
PLEKHM1P1, LHX4, NPIPA1, LOC100288123, SNORA66, MUC20, ACP4, MNT, MIR324, MPIG6B, GIGYF1, PPP1R2B, MIR5047, YJU2B, GPR35, ZNF608, ZNF227, GHRL, HIC1, SNORA72, SMG1P5, SSC5D, MBD6, LMBRD2, LOC100653061,
TMEM175, TOPORS, LOC645513, CYP51A1-AS1, PIK3R4, PNMA1, CFAP251, HERC2P2, NEURL2, MIR647, CYTH2, CLEC4A, EOLA2-DT, CCDC78, SEPSECS, ERVK13-1, CLIC2, ZBTB17, ASPSCR1, LOC100132287, DNAH11, B3GAT3, TRIM41, MTRNR2L1, TAFAZZIN,
APC2, ACMSD, ITGAL, SPAG8, C8G, FLYWCH1, PVRIG, USP36, LOC644794, GSE1, SNORD101, SNORD79, CCNL2, ITFG2, LOC100507033, MIR4754, LOC100133315, LENG9, SEC31B, UCKL1, CNST, FAM87B, UCKL1-AS1, KLRA1P, GSDMA,
TMEM259, PCDHB10, DEMA1, CFAP53, NR3C2, LIME1, BRICD5, EOLA2, EME2, TTC32, AXIN1, RGP1, ATG16L2, ETV3L, AMT, FBXL15, LRIG2, DVL3, EPB41L4A-AS1, FCSK, PCDHB13, P2RY11, MIR4258, ACTR3B, LINC01000,
ZNF500, LRCH4, INO80B, ANKRD10, DLL4, LRRC74BNL, ZNF576, LINC01347, MIR4750, MIR3916, RPL32P3, UBALD1, ZNF394, MBNL3, FGFBP3, RNU2-1, MAP3K5, CDCA7L, TCHP, SLC23A1, RABGGTB, LOC441242, ATM, MARCHF1, ZNF692,
H2BC20P, TMEM129, SNORA56, HSF4, SNORA44, CDK3, ZNF587, LAGE3P1, SNORA52, SIRT6, MT-TL2, NADK, TRIM46, ABHD16B, CCDC102B, RRN3P3, WDR19, MUS81, VIL1, TMEM79, WDR13, PKN1, LHX4-AS1, ZDHHC2, PEX16,
COMMD5, CHERP, MXD1, LOC652276, RND2, MFSD11, ISYNA1, NACAD, NCOR2, ABHD17A, CLASRP, PROSER3, SNORD26, ZNF767P, LINC01061, LOC344967, KLHDC9, UBR1, PABIR3, ST20-AS1, LINC00910, MUC12, PRH1, ZNF526, KIAA0825,
CCNT2, PPP1R3E, CILP2, SLC4A1, PDXDC2P, ATF6B, SNORD1A, GCNA, ATG4D, RAD23A, TPCN1, MIR3176, IKBKG, CAAP1, ICA1L, TTLL3, TRIB2, SNORD48, OGFOD2, C19orf44, ATAD2, LOC642846, ZNF276, RBBP5, ZNF696,
LOC100130548, PSTPIP1, ZNF784, IGHMBP2, FER1L5, GORAB, ANO8, PBLD, GSPT2, MC1R, BICRA, IFI27L1, POU2F2, PPP1R12C, DYNC2LI1, SNHG20, LOC100133091, FIZ1, TMX4, MZF1, SENP2, ZBTB20, MAT2A, CIART, RNF38,
ACTA1, RBAK-RBAKDN, MCOLN1, IL18BP, UBAP2, TTC39B, LOC100128077, AKAP8L, SH2B1, FASTKD2, HSF1, C1orf122, PLA2G4B, FBXL8, MPZ, PRH1-PRR4, MACIR, AHI1, NPIPA5, ZDHHC21, CXXC5, SEPTIN7P2, CCDC12, MIR4641, JUND,
POLM, ELMO3, ZNF628, C19orf47, SLFNL1-AS1, SNORD83B, CEMP1, PNRC2, SLC7A2, TUT1, DCDC2B, ARHGAP24, RENBP, THAP7, NDUFS7, SLC16A14, PHACTR4, ANKRD13D, TERF2IP, ADCY10P1, GGA1, GLI4, ANP32A-IT1, ING4, NME9,
ZC3H12B, FBXL12, MSMP, MCEE, INHBE, H1-10-AS1, GTPBP2, MIDN, RBM42, LTBP4, CTBP1-AS, TMEM234, ANKRD23, LURAP1L, ZNF865, PCDH12, TMCO6, GAL3ST3, TAF1C, SZT2, LINC01089, LINC00662, MIR671, ZNF7, DPY19L1P1,
SEMA4A, RPL23AP64, YIPF3, SNHG8, TMEM80, INTS1, DRC8, SCAMP3, TCF25, ZNRF2P1, GRIPAP1, ZNF704, CNIH2, LOC100507131, SLC25A53, SRP54, OCIAD1, DPY19L3, XAB2, MSH4, AVL9, ATP2B1, SNORD15B, RABEP2, ABCC10,
WDFY2, BMS1P4, CTSO, ACAP3, LOC100132356, SOS1-IT1, CARNS1, LOC644656, ATE1OSP, LRRCC1, LINC00667, RNF138P1, SNAPC3, SNORD2, CHTF18, ADAM32, FKRP, CLDN20, SLC35H1, LOC286190, MYB, NDUFC2, AMDHD2, FBRS, PRP4K,
SCG5, PGS1, C9orf72, MT-TR, PILRB, DXO, BAIAP2L2, C15orf62, UVSSA, EXOC3, SPATC1L, SNORD4B, TECPR1, CLK1, LTB4R2, ENO1-AS1, BRD2, SAFB2, ZNF598, DDX12P, FAAHP1, ZNF444, LOC441124, MIR25, REX1BD,
FHIP2A, RIPOR3, MSH2, SNORD27, LIN37, ZNF420, TKTL1, CAMK2D, ZFAND2B, TTC14, ZBTB48, APBB3, KCTD13, RECQL4, MCTP1, SPSB3, LOC732360, KLHDC1, KLHL17, DNHD1, PCDHB14, LOC100134368, RHOBTB1, LINC01311, GGA3,
LOC150776, TDG, HDAC5, SNORA25, ZNF517, REPIN1, NAT9, FLACC1, DCAF4L1, CNN1, RINL, CEP290, UGGT2, PLPPR3, MANBA, TBC1D17, GAK, SNORD5, SETDB1, CCDC192, MINDY1, MRPS21, ZNF263, FAXDC2, EXOSC10,
NPIPB11, TMPRSS9, TUBGCP5, TENT5A, ZNF446, ZNF668, DND1, SMTN, ENGASE, MEPCE, EDEM3, TBCK, SIRT7, CHKB-CPT1B, GRIN3B, DOHH, SNORD45C, EPB41L4A, SNORA18, GOLGA3, SSBP2, C21orf91-OT1, MCF2L2, WHR1, EGFL8,
MIR636, ZNF212, MIR4461, MRPL58, TIMM29, ZBTB18, ACAD10, MIR1254-1, DMPK, ZNF579, JMJD7-PLA2G4B, UPF3A, HSPB6, LYSMD1, ZNF282, RAD9A, PTPRCAP, BRAT1, NCR3LG1, MAFK, POMZP3, TMED1, RBPJ, DOCK10, ZAN,
SNORD45B, RAD1, SETD1B, LOC100287497, MT-TS2, MIR637, BAX, PTEN, ANKRD36, SLC75A1, PLIN5, VGLL4, BOD1L1, FAM86HP, DNAJC19, ARRDC1-AS1, ZNF324, ARMCX3-AS1, CYP4V2, TMC2, MTUS1, CYB5R5, MAFG, LOC730183, IDH3G,
SNORA73A, PLB1, SPTBN5, DHX34, LAT, DMWD, EFHC1, KCNK7, MIB2, VWA7, TRIM52, TMEM150A
